Organism: Homo sapiens
Source: Harmonizome dataset Sanger Dependency Map Cancer Cell Line Proteomics
Set type: cell line
Association: gene-cell line associations by differential expression of genes across cell lines
Measurement: protein expression by mass spectrometry

Higher abundance (98):
TCF20, POLR3A, UBFD1, GNE, ARMCX3, TGFBI, RRM2, SLC25A13, COX7A2L, SLC9A6, CYB5B, RALB, MASTL, TRDN, SLIT1, MTIF2, CDH17, ANKHD1, SLC6A16, NDFIP1, TRAP1, DECR2, HIBCH, TSPAN3, ITPR3,
ALDH2, GSTK1, FAM50A, PHF23, TST, BAIAP2L1, SLC30A1, SLC23A3, SPTY2D1, DPP4, TRBV7-6, PYGB, BET1, BCAT1, USP9X, PECR, ECI1, PAK1IP1, CD55, GGACT, COXFA4, VNN1, TAF9B, CNNM3, LMTK2,
C8orf82, KRT79, AUH, C3, PRDX3, RAF1, PI4K2B, DCP1A, IGFBP1, TCIRG1, PTGFRN, HIBADH, LIN28A, KGD4, ANXA4, FAM3C, FAHD1, ARMC10, CAPN5, TUFM, PAK4, EIF4E2, ACADS, PACS1, HINT2,
PCNT, ECHS1, PALLD, GNAI1, CAMSAP2, TNFRSF10B, METTL1, MMS19, NOVA2, ARRB1, NR2C2, ACBD5, RAB10, ETHE1, NME3, SNAPC4, NUS1, KIAA1191, MSRA, ACSL5, HMGA1, AGPAT5, SPEN

Lower abundance (100):
NUBP2, NMD3, PIH1D1, GATC, EIF2B1, ENOPH1, PPFIA1, PUM1, XPOT, EXOSC1, RBM6, RAB23, APOM, EPS15L1, VRK3, SNX6, WDR27, MPHOSPH6, HRCT1, GPR45, SNAP29, NCOR2, TXLNA, RFC1, KPNA2,
PPT1, CKAP4, MICAL1, COG4, FAF1, TRIM28, RWDD4, CLNS1A, SCPEP1, USP14, NUFIP2, GEMIN5, UBE3C, UBQLN1, AKAP17A, RBM15B, PRCC, FNBP4, ATP6V1D, ZC3HC1, UBE3A, EDC3, AIFM2, ZC3H18, BTF3L4,
MPHOSPH8, AKAP8L, AKT1S1, POLD1, LOC100422168, CAMK2B, CDCA8, COPS5, GNL2, DDX20, MAN2B1, EIF4G1, DBR1, NELFCD, GRWD1, XAB2, CSNK2B, TERF2, EIF1AD, CDK18, TJAP1, SS18, EIF3E, RECQL, RNF126,
MTFR1, NTMT1, TXNL1, UVRAG, EXOC3, BAZ1A, SDHB, PDCD2, RNGTT, AFF2, SMARCC1, PRMT1, WDR4, AGK, ACTR10, NSA2, SIAE, HEATR3, DRG1, EFR3A, RFC2, METTL16, CKAP2, PWP1, CC2D1A

Gene set: AsPC-1
cell line derived from Pancreatic Carcinoma Metastasis (Cell Model Passports, SIDM00899)
Link: https://cellmodelpassports.sanger.ac.uk/passports/SIDM00899
